# spleen development (GO:0048536)

Organism: Rattus norvegicus
Source: miEAA, GO Annotations indirect mature

microRNAs (7):
- rno-miR-1-3p
- rno-miR-15b-5p
- rno-miR-16-5p
- rno-miR-221-3p
- rno-miR-222-3p
- rno-miR-24-3p
- rno-miR-34a-5p
